Gene set: HEPCIDIN LEVELS
Species: Homo sapiens
Database: Enrichr library GWAS Catalog 2025
Set type: genes mapped to variants associated with a trait
Resource: https://www.ebi.ac.uk/gwas

Genes (9):
- KIAA1755 (KIAA1755)
- PRELID2 (PRELI domain containing 2)
- LLPH (LLP homolog, long-term synaptic facilitation factor)
- EML6 (EMAP like 6)
- NELL1 (neural EGFL like 1)
- TF (transferrin)
- AKAP11 (A-kinase anchoring protein 11)
- HFE (homeostatic iron regulator)
- TMPRSS6 (transmembrane serine protease 6)
